# CCCCGAU

Organism: Arabidopsis thaliana
Source: miEAA, miRBase Seed family mature

microRNAs (1):
- ath-miR10515
